Organism: Homo sapiens
Source: miEAA, miRTarBase mature

microRNAs (10):
- hsa-miR-549a-3p
- hsa-miR-615-3p
- hsa-miR-324-3p
- hsa-miR-124-3p
- hsa-miR-106a-5p
- hsa-miR-193b-3p
- hsa-miR-744-5p
- hsa-miR-16-5p
- hsa-miR-3662
- hsa-miR-3671

microRNA set: EIF3M
